# protein sumoylation (GO:0016925)

Organism: Caenorhabditis elegans
Source: WormEnrichr library GO Biological Process AutoRIF Predicted zscore
Set type: genes predicted for the term from their co-expression with genes already linked to it

Genes (200):
syd-2, ani-1, daf-1, cdl-1, ldb-1, alg-2, spc-1, inx-3, lin-65, ekl-4, asd-1, T26C12.3, fbxc-51, T09B4.5, his-72, unc-40, chd-7, cyk-4, C06A6.2, ced-4, T23C6.4, emb-5, F33E2.5, mix-1, fox-1,
chdp-1, F13C5.2, swsn-4, flcn-1, sor-1, sys-1, top-1, F53B3.5, lron-11, C06B8.7, arrd-4, nrde-3, cdc-14, EEED8.15, F54D5.5, ccr-4, pcmd-1, C16H3.3, ced-11, mnp-1, scc-3, elt-1, bet-1, F46H5.4, mbk-2,
baz-2, hmg-1.2, F44F1.6, dpy-26, top-2, sax-3, ceh-20, C52B9.8, spdl-1, C35E7.5, spat-3, bath-9, let-418, dpy-21, xpo-1, cfz-2, lin-66, sdc-1, vab-1, tam-1, efn-4, hrpr-1, swsn-1, eya-1, F59C12.3,
dip-2, Y49A10A.2, cyd-1, ZK1053.4, sop-2, mig-13, K10C3.4, gei-4, ddr-2, pig-1, ebax-1, ash-2, bet-2, nra-3, W05H9.2, lsy-12, cec-8, nono-1, attf-2, mig-38, htz-1, epc-1, hmp-1, afd-1, Y42H9AR.4,
swan-1, let-502, pbrm-1, die-1, tres-1, tol-1, igcm-3, citk-1, mes-3, ain-2, mel-11, let-526, swsn-7, F31A3.5, C09E7.4, hpk-1, rbr-2, hlh-2, pkn-1, hcp-6, Y82E9BR.17, nova-1, F48F7.6, zen-4, capg-1,
wnk-1, mec-8, gex-2, fbxc-40, ubc-3, skr-21, hrpa-1, kal-1, dpy-22, dpff-1, unc-84, rig-4, swsn-6, hil-3, set-16, C08F1.10, cam-1, lgl-1, cbp-1, sam-4, F52D10.2, ced-9, his-24, F12F6.1, panl-3,
pqe-1, ceh-58, epg-7, pxd-1, cht-1, xnp-1, C39B5.2, C05D9.7, ten-1, adr-1, hel-1, sto-1, sdn-1, lsy-2, pis-1, ceh-86, mab-20, dpy-27, cdh-4, nrd-1, let-19, pqn-80, csk-1, F53H1.4, inx-2,
coh-1, K04B12.2, cdc-25.2, chd-3, jmjd-2, T24B8.3, hmg-11, pqn-21, noca-1, ZK484.3, rad-54.L2, knl-2, pix-1, pqn-41, cnt-2, F20C5.6, atf-6, jhdm-1, cls-3, sur-2, sex-1, hmg-1.1, egl-27, lsy-22, pola-1
